Japanese encephalitis
Homo sapiens, Enrichr library Rare Diseases GeneRIF Gene Lists

Set type: genes associated with a disease
Resource: https://www.ncbi.nlm.nih.gov/gene/about-generif

Genes (79):
APOE, AQP4, BST2, CAPRIN1, CASP8, CASP9, CD209, CD274, CLEC4G, CLEC4M, CLEC5A, CNTNAP2, CPT2, CREB1, CTLA4, DDX3X, DDX42, DDX5, DNAJA1, DYNLT1, EEF1A1, EIF2AK2, FADD, FGF1, FMR1,
FUBP1, G3BP1, HADHA, HADHB, HLA-F, HNRNPA2B1, HNRNPC, HSPA4, HSPA5, IDO1, IFIT2, IFNB1, IL1RN, INPP5D, IRF1, IRF3, ISG15, JUN, KDELR1, KPNA3, KPNA4, MAP3K5, MAPK14, MAPK8, MAVS,
MIR155, MIR15B, MIR22, MIR301A, MIR33A, MIR432, NDST1, NPM1, PDCD1, PHB1, PPIB, PTGS2, REL, RIGI, RNF125, RSAD2, SCN2A, SOCS5, SOD1, SPCS1, SSB, STING1, TLR3, TLR7, TM9SF2,
TNF, TP53, TXN, ZC3H12A
